Organism: Xenopus laevis
Source: Xenbase phenotype annotations

Genes whose perturbation gives this phenotype (4):
- nav2.L (neuron navigator 2 L homeolog): CRISPR PMID:38152138
- nav2.S (neuron navigator 2 S homeolog): CRISPR PMID:38152138
- smarca5.L (SNF2 related chromatin remodeling ATPase 5 L homeolog): morpholino injection PMID:16169710
- smarca5.S (SNF2 related chromatin remodeling ATPase 5 S homeolog): morpholino injection PMID:16169710

Phenotype: abnormal midgut morphology
Any unspecified morphological anomaly of the midgut, such as, for example, abnormal shape or colour.
Identifier: XPO:0102155
Synonyms: abnormal morphology of midgut
